# non-syndromic X-linked intellectual disability

Organism: Homo sapiens
Source: Alliance of Genome Resources disease annotations
Evidence codes: IAGP association of genotype and phenotype; IEA electronic annotation

A non-syndromic intellectual disability characterized by a X-linked inheritance pattern.

Associated genes (12):
- GDI1 (GDP dissociation inhibitor 1): implicated via orthology, IEA based on Gdi1 (Mmu) | implicated, IAGP PMID:9668174; IAGP PMID:9620768
- ACSL3 (acyl-CoA synthetase long chain family member 3): implicated via orthology, IEA based on Acsl (Dme)
- RHOXF2B (Rhox homeobox family member 2B): implicated via orthology, IEA based on alr-1 (Cel)
- DLG3 (discs large MAGUK scaffold protein 3): implicated via orthology, IEA based on Dlg3 (Mmu)
- ACSL4 (acyl-CoA synthetase long chain family member 4): implicated via orthology, IEA based on Acsl (Dme)
- ALX4 (ALX homeobox 4): implicated via orthology, IEA based on alr-1 (Cel)
- FGD1 (FYVE, RhoGEF and PH domain containing 1): implicated, IAGP PMID:11940089
- FTSJ1 (FtsJ RNA 2'-O-methyltransferase 1): implicated via orthology, IEA based on TRM7 (Sce)
- ESX1 (ESX homeobox 1): implicated via orthology, IEA based on alr-1 (Cel)
- IQSEC2 (IQ motif and Sec7 domain ArfGEF 2): implicated via orthology, IEA based on Iqsec2 (Mmu)
- RHOXF1 (Rhox homeobox family member 1): implicated via orthology, IEA based on alr-1 (Cel)
- THADA (THADA armadillo repeat containing): implicated via orthology, IEA based on TRM732 (Sce)

Associated genes: implicated, IAGP (4):
- CSTF2 (cleavage stimulation factor subunit 2)
- FGF13 (fibroblast growth factor 13)
- SRPK3 (SRSF protein kinase 3)
- ZMYM3 (zinc finger MYM-type containing 3)

Further genes annotated to more specific terms (21):
ARX, BRWD3, FRMPD4, HUWE1, IL1RAPL1, KIF4A, KLHL15, MID2, NEXMIF, OGT, PAK3, RAB39B, RPS6KA3, SLITRK2, STEEP1, SYN1, SYP, TSPAN7, USP27X, USP9X, ZNF711

Identifier: DOID:0050776
Synonyms: X-linked non-specific mental retardation
Parent terms: is a non-syndromic intellectual disability; is a X-Linked Intellectual Developmental Disorders
Child terms with annotated genes: non-syndromic X-linked intellectual developmental disorder 111 (1); non-syndromic X-linked intellectual disability 106 (1); non-syndromic X-linked intellectual disability 104 (1); non-syndromic X-linked intellectual disability 19 (1); non-syndromic X-linked intellectual disability 103 (1); non-syndromic X-linked intellectual disability ARX-related (1); non-syndromic X-linked intellectual disability 21 (1); non-syndromic X-linked intellectual disability 58 (1); non-syndromic X-linked intellectual disability 99 (1); non-syndromic X-linked intellectual disability 50 (2); non-syndromic X-linked intellectual disability 9 (1); non-syndromic X-linked intellectual disability 96 (1); non-syndromic X-linked intellectual disability 105 (1); non-syndromic X-linked intellectual disability 1 (5); non-syndromic X-linked intellectual disability 100 (1); non-syndromic X-linked intellectual disability 90 (1); non-syndromic X-linked intellectual disability 98 (1); non-syndromic X-linked intellectual disability 93 (1); non-syndromic X-linked intellectual disability 97 (1); non-syndromic X-linked intellectual disability 101 (1); non-syndromic X-linked intellectual disability 63 (2); non-syndromic X-linked intellectual disability 30 (1); non-syndromic X-linked intellectual disability 107 (1); non-syndromic X-linked intellectual disability 41 (1); non-syndromic X-linked intellectual disability 72 (1)
